Facial dysmorphism-corpus callosum hypoplasia-infantile epileptic encephalopathy
Homo sapiens, Orphanet rare diseases and associated genes

Identifier: ORPHA:708171
Parent terms: is a Syndrome with corpus callosum agenesis/dysgenesis as a major feature; is a Multiple congenital anomalies/dysmorphic syndrome-intellectual disability; is a Monogenic disease with epilepsy; is a Genetic multiple congenital anomalies/dysmorphic syndrome-intellectual disability

Associated genes (1):
- WWOX (WW domain containing oxidoreductase): disease-causing germline mutation(s), PMID:25411445 PMID:38161429
